Organism: Homo sapiens
Source: ChEA3 tissue library, cervix
Content: genes co-expressed with the factor in samples of this tissue

Co-expressed genes (300):
AKTIP, SMIM8, VSTM4, PPP2R2D, PDXDC2P, ANO5, SHE, DCP1A, ASRGL1, CHST6, NCAM1, DUSP19, ZNF154, TPRG1, KCNN3, RP11-497H16.7, DNAAF4, GTF2IP7, RP11-701H24.9, XKR5, MEF2C, ADIPOQ, ADH1B, CHMP4A, CDH6,
SPECC1L-ADORA2A, ZNF813, SUGT1, FRRS1L, AC129778.2, SLC71A3P, MAGI2, ZNF19, LAT, RYR3, SMIM31, XKR4, RP11-111F5.5, CHFR, RP11-252A24.2, PRSS3P2, LCE3A, AAMDC, GANC, ZNF765, ZNF536, C10orf143, RP13-644M16.4, DNAJB13, OR2AT1P,
VN1R40P, RP11-74M13.6, IGKV1-35, TPTE2P6, TMEM191C, HLA-L, CROCCP3, SASH3, VN1R34P, RHEX, MAL, CTTNBP2NL, CDH12, TMF1, MPEG1, OR1R1, TCTN2, TRBV11-3, FAM166AP4, CASP8AP2, OR10G2, RP11-179A10.3, SAA2, RP11-52B19.10, TIAM2,
RPL23AP53, BEAN1, RP11-368M16.7, ANG, FRG1HP, USP17L1, RBFOX1, IFT38, VASH1, AC007237.2, FAM161B, KCTD16, RP11-502F1.2, TIE1, TIRAP, CCDC180, ACVR2A, MED28P8, TRPV2, ARSLP1, RP1-283E3.4, SEMA6A, RP11-1267H10.4, AC005281.1, CCDC200,
RP11-143N13.4, RP11-212D3.2, OR51C1, GPAA1P2, KCNJ13, NAALADL2, DEFA5, RRN3P2, OR7E140P, FGF14, HOMER2, TRAJ54, RP11-458D21.5, ZC3H12B, NFATC3, MACROD2, ICA1, RNASE4, KRASP1, AC171558.1, CCPG1, DAAM2, AC025335.1, HMGN2P9, CLCP1,
MBL1P, HDX, RP11-132M7.2, ZNF564, ZNF518A, OR5H6, RP11-434D12.1, APBA1, GRIP2, BMS1P2, PIK3R6, VENTXP7, ACYP2, AC087499.9, ZC3H6, RP11-294C11.11, MISFA, CYP4A27P, AC007327.6, NDP, FLVCR2, AC171558.2, TPTE2P2, RP11-294C11.1, UGT2B17,
ARSD, RP11-6L6.2, RP1-37E16.12, SMIM26, RP11-467J12.4, BMS1P3, OR2A9P, RP11-294C11.3, ATOSA, RP3-370M22.8, CH17-212P11.5, RP11-241I20.4, CAPN3, OR5G3, OR5AH1P, BLID, CAPN5, RP11-697N18.3, PABPC1P4, OR8B10P, RP11-322N21.2, AC108938.5, C11orf97, LILRP2, RP11-89K11.1,
FMO2, CAVIN2, NXF2, TRGV3, SLC25A51, RP11-351O2.2, TRAJ37, RP11-815J4.6, CTD-2302A16.2, GDF7, INSL6, RP11-583F24.7, GRM5, RP4-614O4.11, PIGBOS1, FAM25G, FXYD6, FBXL13, FRMPD2, KHDRBS2, TZMP1, CLCA1, UBE2L2, ZFP92, DEFA6,
CC2D2B, BAALC, SEPTIN7P6, VN1R37P, RP11-15B24.5, ST3GAL1P1, SRD5A2, KCNC2, RP11-572F4.1, C7, ROCK1P1, RPS9P1, RP11-454P7.3, GASK1B, BRWD1P2, AC093642.5, RP11-755J8.1, CCDC150P1, SUGT1P3, TAL1, CCM2L, NR2E3, TPTEP1, BMS1P4, LINC00674,
NPIPA8, RPSAP41, SLC16A12, GLYATL1P2, RP11-241I20.5, MYOT, RP11-294C11.9, ADAM20, LASP1NB, RP11-506B6.7, DET1, FAM153B, CHST4, RPS21P4, OR4N3P, ASXL3, HMGN2P38, SPDYE15, OR8B8, SYNE3, ENPP7P10, TEX26, GRIN2A, CLCA4, FAM90A26,
RP11-403I13.4, CLSTN2, CIDEC, CLVS2, IRAK3, RP11-98L12.2, NKX6-2, LRRC74BNL, NDRG2, IGSF22, VPS11, POLR1HASP, R3HDM2P1, TRIL, KIF28P, CCND2P1, FUT4, ACMSD, PRICKLE2, ZCCHC18, KIZ, RAI2, GUSBP2, AKAP17BP, DPYS,
ENDOU, FXYD2, CPSF1P1, ENO4, RP11-218C23.1, RP3-449O17.1, RP11-350E12.6, OR51K1P, PRKG1, BMS1P7, ULK4P2, CTB-16J4.1, RP11-266K4.1, RP11-248C1.3, OR7E101P, HSFY2, AMY1A, LARP6, TMEM260, CTD-2104P17.1, LINC02881, RP11-301M17.1, RP11-1036E20.7, RP6-24A23.6, SSPOP

Transcription factor: ZNF605 (zinc finger protein 605)
